# 19139136-TableS1

Organism: Homo sapiens
Source: Harmonizome dataset GeneSigDB Published Gene Signatures
Set type: PubMedID
Association: gene-PubMedID associations by PubMedID of publication reporting gene signature
Measurement: association by data aggregation

Genes (69):
ADAMTS20, ADAMTSL4, AGR2, AKR1B1, AP2M1, CATSPER2, CDH7, CHI3L1, COMMD4, DHRS9, DMGDH, ECPAS, EIF3C, FABP4, FGF1, FGF12, FGF14, FLT1, FYB1, GARIN4, GCHFR, GGT5, GLIPR1L1, GPC4, HLA-DRA,
IL13RA2, IL20RB, IL33, IL33R, IL36G, INVS, IVL, JAML, KLF2, MMP3, MORN3, MPP4, MUC5B, MYH15, NANOS1, NBEAL1, PAEP, PLIN2, PLP1, PPP4R3B, PTGS2, RABGGTB, RANBP9, RORA, S100P,
SATB1, SERPINA3, SERPINA5, SGK1, SIRPG, SLC15A2, SLC30A7, SLC4A10, SLC6A16, SPDEF, SPRY1, TAS2R3, THBS1, TNFAIP6, TNFRSF11B, UBL4A, VASH2, WDFY4, ZNF385B

Study: PMID:19139136
Link: http://genesigdb.org/genesigdb/signaturedetail.jsp?signatureId=19139136-TableS1
